# box C/D snoRNP assembly

Organism: Drosophila melanogaster
Source: Gene Ontology annotations
Aspect: biological process
Evidence codes: IBA biological aspect of ancestor

The aggregation, arrangement and bonding together of proteins and a box C/D snoRNA to form a box C/D small nucleolar ribonucleoprotein (snoRNP) complex.

Genes annotated directly: involved in, IBA (5):
rept, pont, Nufip, CG8204, CG1463

Identifier: GO:0000492
Synonyms: box C/D small nucleolar ribonucleoprotein complex assembly
Parent terms: is a small nucleolar ribonucleoprotein complex assembly
